Organism: Rattus norvegicus
Source: Rat Genome Database disease ontology annotations
Evidence codes: ISO sequence orthology

Genes annotated directly (1):
- Gba1 (glucosylceramidase beta 1): ISO from ClinVar PMID:10079102 | susceptibility, ISO from OMIM

Disease: Gaucher's disease type III
A Gaucher's disease characterized by later onset and slower progession of neurological deterioration compared to type II that has material basis in homozygous or compound heterozygous mutation in the GBA1 gene on chromosome 1q22.
Identifier: DOID:0110959
Synonyms: Gaucher disease, chronic neuronopathic type; Gaucher disease, juvenile and adult, cerebral; Gaucher disease, subacute neuronopathic form; Gaucher disease, subacute neuronopathic type; Gaucher disease type 3; Gaucher disease type III
Parent terms: is a autosomal recessive disease; is a Gaucher's disease
Child terms with annotated genes: Gaucher's disease type IIIC (1)
